ZHX1 (zinc fingers and homeoboxes 1) (part 1 of 2)
Homo sapiens, GTRD 20.06

Method: at least one ChIP-seq meta-cluster of the factor in the promoter, -1000 to +100 bp from the transcription start site

Bound genes (4405):
ARHGAP45, ZNF268, ZNF333, MALAT1, BCL2L2-PABPN1, EFHB, AL118558.3, SZRD1, HBG2, BAP1, MRPL38, AC011466.1, TEX264, PITPNB, HMG20B, DNAJC25-GNG10, INTS12, RAD54L, NUP93, F12, PINX1, PHLDA2, DENND6B, USP42, ENSG00000272524,
FBXO15, MAN1B1, HP1BP3, THEM6, EIF2B4, AKR7A2, H2AC17, RPA3, NOP10, PTPMT1, DNPH1, GIPC2, COMMD9, OR51B5, FANCI, ERCC2, ENSG00000272662, CEP20, BABAM1, KARS1, SVBP, PICALM, NKRF, ENSG00000278050, AJ003147.1,
FBXL9P, AP000944.1, NFE2L1, MBNL1, TUBGCP6, ENSG00000144455, MRPL20, IWS1, CLN8-AS1, ADAR, ZFAND2A-DT, COASY, ABI1, ZNF689, MDC1, HMBS, PPP1R12C, DNAJC25, H2BC11, NDFIP2, AP5S1, AFTPH, IPPK, H4C2, RPF2,
KMT5B, RUSC2, ANXA4, LANCL2, EIF4G3, ENSG00000260669, NCOR1, YTHDF3, DIDO1, LBR, SCAI, KPNA5, RAD9A, CCDC125, ENSG00000268230, ENSG00000229931, ZNF830, RBM45, FYTTD1, MIR3188, RPL14, MAPKAPK5-AS1, PIGB, SPHK2, MAPKBP1,
MYO15B, SUGCT, DCAF15, C2CD5, PSAP, TIMMDC1, ENSG00000205622, KCNQ2, NECAP1, POLDIP3, ENSG00000280129, ENSG00000260000, RRP1B, ARAP1, ING4, ZNF277, PSMG1, LUC7L3, HECTD1, UQCRB, SNX19, TSG101, IBTK, RELCH, DEF8,
XRRA1, SRRD, ZNF397, MADCAM1, NCBP1, HIST1H3B, ENSG00000282278, DALRD3, SETDB2, SKA3, DNAAF3, B4GALNT1, ISOC2, ENSG00000272741, CBX5, PSME3IP1, SNHG12, NAA16, MAD2L1BP, AC073389.1, PLK4, TUBB, COX8A, GPBP1L1, EFCAB7,
SLC29A3, ENSG00000212978, ZNF639, POLD2, THUMPD3, NR3C1, UBA52, MBTPS2, ZNF106, LONP1, ERICH6, AC067930.1, AC013394.1, RPL7A, CA5BP1, AMN1, MT1F, SAMD8, POM121, ENSG00000228293, ZNF280C, ACAP2, PPP4R3B-DT, CHAC1, TP53,
PRKAG1, SLC39A6, PURA, ZBTB40, AP2A2, UBE2S, SDHAP3, H2BC9, SRSF6, RNU4ATAC, ENSG00000223478, ALKBH2, MTLN, RHCE, RWDD3-DT, NOP56, FBXL5, ENSG00000277524, CCNO-DT, TSFM, LMNA, UFD1, KIFC2, HERC5, IFT56,
SERPINB9, PROCA1, ENSG00000166848, DCLRE1B, ZBTB4, SPATA7, EME2, SAAL1, ENSG00000248275, ARHGAP40, ZNF627, TMCO1, REL-DT, EIF4A2, AL358933.1, AAAS, MARCHF6, JMY, ELOVL6, KCTD9, MCMBP, CLK3, MTRR, POLR2C, HERC1,
ZSCAN30, MFSD1, AC114488.3, AL359710.1, ENSG00000206145, SYT5, AKIP1, CD2AP, SURF2, CNIH4, TYW2, CACNB1, TNPO2, LSM5, PARP16, ALG10B, ZNF165, SLC1A5, PIGG, NSG2, STXBP4, RNF167, THOC2, PNPLA8, STOML1,
PUM1, PRKDC, EPC2, SQLE, COX7B, RAB23, POLD1, LINC03146, LRRC46, NFS1, RNF216P1, AC020910.5, FGGY, WDR70, PHF7, USP25, RBM8A, MAFA, GAD1, SRSF11, FIZ1, PIGA, SSU72, SRRM1, ZNF746,
FAN1, C2, DDX11L2, DPCD, MRPS18C, ATP13A4, ENSG00000260233, POLR2B, DENND1A, KIAA1191, RAC1, CDC20, ENSG00000260702, YWHAZ, CD72, MRPS35, GTF2E1, ZNF785, IRAK1BP1, MBD4, RBM25, BTBD1, MKNK1, IL18R1, MIPEPP3,
SMIM29, CNIH3, CYP51A1-AS1, TAFA2, SQLE-DT, RNU2-37P, SFPQ, TXNDC15, PUS7, MARCHF8, VPS35L, SCAMP5, HDAC2, UQCRH, ENSG00000267002, ENPP3, C6orf89, RN7SKP175, MYO19, NOL7, COMTD1, DPY19L1, IRF2BPL, SPTBN4, ATP13A1,
AC010761.5, CALR, MUTYH, ENSG00000247570, LINC01547, PHF3, TTC19, CREB3L1, ASXL1, VSIG10, TIMM10B, ENSG00000225446, ZNF558, OST4, ASCC3, HYOU1, PCSK4, YTHDF2, CEP170, DDX47, RMP24, RGS9, KCNH1, TRAM1, HSPA4,
INTU, CDCA5, AGTPBP1, KDM8, HNRNPA2B1, SHROOM1, CREM, AC006483.2, PDK1, PRR14, MED4, TOR1AIP1, GNB1, ENSG00000272677, SLC9A6, MIF4GD, COG5, ADPGK, RNF11, CAPS2, PRKAR1A, MOV10, ENSG00000274430, RPS15, PABIR1,
SINHCAF, SMG5, CC2D1B, NR2F2, MIA3, FOXJ3, IFT80, LOC105372295, AAGAB, IDH3B, SMG8, FRMD8, STX18, MRPS33, COQ9, NQO2-AS1, TUBB2A, TSN, SNHG33, EEF1AKMT2, PRKRIP1, DPYD, PLCD1, ENSA, SPCS2,
ENSG00000258465, VSIR, ENSG00000188002, PRMT1, U2SURP-AS1, LARS2, ENSG00000226853, SNRNP40, STARD6, ENSG00000258881, GLE1, IDH3G, GTF3C4, NUDT5, TSEN54, RALGDS, ENSG00000253172, ARRDC3, SRF, DDX18, GPATCH3, TRIM4, HAUS4, RPL10A, ATG5,
ENSG00000257433, ENSG00000280440, ATF1, NUCKS1, SMG7, BYSL, NELFE, LYPLAL1, TMEM64, AP000769.2, SMAD5, ENSG00000259467, AC135048.3, CDC45, WASF2, ZZZ3, UBXN11, COPS2, S100A2, MITD1, BBS1, ITGA5, ENSG00000227775, AC009720.1, SEPTIN7,
COPA, RPS12, DYRK1A, RBM23, ENTPD5, ETF1, TAF8, MRPL3, PYCR1, DDX55, STRAP, ENSG00000277112, NPM1, ENSG00000105889, ENSG00000215154, HSP90B1, C8orf44, LINC03021, ZNF805, DESI2, NKIRAS2, ERMARD, ENSG00000233797, ZNF614, TNNT1,
ATP6V0C, ULBP2, ENSG00000260430, RBM18, MIR4672, LINC00958, WHR1, PPP2R3C, RPS28, SEPTIN7-DT, DNAJC27-AS1, RAB33B, SPATA33, SF3B3, EFL1, PNRC1-DT, TAF1D, KIAA1328, RPL7P30, FASTKD1, NDUFA8, P3H1, ITGA7, ENSG00000180385, PIK3R2,
SRCAP, AC242426.2, RABGAP1L-DT, CCDC174, B4GALT7, RPL26L1, RABGAP1L, RBAK-RBAKDN, TTI1, SLC25A42, ENSG00000245059, TM4SF19-AS1, COA7, PNRC1, HSPA6, CRAMP1, ACY1, AC025048.1, RBM15, H2AC20, FBXO4, MNAT1, IQSEC1, ZNF436, SLC9A3-OT1,
AC017104.3, CHMP6, LINC02846, YIPF2, MORF4L1, NADK, CHD2, RBM33-DT, ZNF585B, AL139099.4, H3-3B, MED25, AC069213.1, USP40, DUSP1, RETSAT, HSDL1, ZNF582, DEPDC1, GTPBP6, CDK10, C15orf61, PEG10, MED15, ZC3H14,
MTRES1, LINC01128, ENSG00000268784, EMD, ENSG00000253695, CDK5RAP1, POLE3, HID1, ATP1A1, RAD9B, TMEM131, CSTF1, GID8, DYNC1LI2, KLK2, RNH1, FBXW9, SULT1A1, SLC71A1, HMGCL, SCYL3, BTBD10, RC3H2, CDC73, ARL2,
SANBR, EMSY, ADAT2, MEST, ARL2BP, LOC100505942, SRSF1, CYB5D1, IFT172, EPOR, POLR1F, SLC2A1-DT, HARS1, ENSG00000255073, HUS1, LINC01606, FERRY3, QTGAL, MIR1302-3, RAD18, RBM12B-DT, TVP23B, RAPGEF1, MRPL4, ENSG00000279407,
CBX4, DUS2, PIGW, EID2B, EIF4A3, TACC1, TAF4B, MRPL52, AC133552.5, HMGCR, GSTO2, DXO, LINC01234, ZNF669, PPDPF, PPP1CC, COQ6, SLU7, MIR320A, SOD2, KIF9, ZNF276, OGFOD1, TMEM266, GET3,
GRPEL2, MBTPS1, SDC4, FBRS, GTF2A1, OTUD7B, OPA3, BTG3-AS1, LRRC73, ZNFX1, BRF2, APRT, AC010761.6, AGO3, RMI1, ASNSD1, PAAF1, MARCHF9, TAOK3, CSNK2A1, ENSG00000273004, EDC3, ASPSCR1, HIC1, STAT1,
PRPF18, MFSD11, TMEM170A, HOMER1, SPEF1, MED20, ENSG00000272562, PGBD2, CENPA, GTF2F1, TCHP, TLK1, H1-10, EEF2, DBT, CPEB3, LOC100130612, RASGRP2, TCF3, CAND1, BRAT1, UQCR10, VPS13D, SF3B6, CIAO2A,
AC020765.2, WRAP53, ETS2, TRDMT1, U2AF2, TP53BP2, USP54, SWT1, ZMYND19, TMEM198B, SFXN5, TTC7A, ENSG00000260404, CDKN2B, AC015912.3, PLPP6, YARS1, MCM2, ENSG00000237054, UBIAD1, RPL13P5, GARIN5A, PRRC2A, TBC1D8, FAU,
SGF29, B2M, NDUFC1, STAP2, DNAJB12, AL732314.6, CHD1, EGFL7, ZBTB14, ENSG00000279491, MRPL13, NCDN, GART, HCFC1, VEZT, MED9, NCBP2AS2, RRP15, CEP43, BNIP1, YTHDF1, ZC3H11A, ZNF581, USF3, ENSG00000159239,
ENSG00000226419, ZNF200, CNBD2, SRP19, NAA38, CTU2, EZR, ENSG00000267905, LRRC37A5P, ENSG00000283563, TRAPPC5, PPP2R3B, TMEM203, GOLGA4, TMEM134, GTPBP3, DPY19L3, H3P1, AL353708.3, PPP1R35, DPM1, LRRC27, CPSF1, SENP5, NEIL1,
CDK7, LINC03143, SYNRG, MRPL2, ZNF843, LMO1, KLHDC9, IL5, CASTOR3P, FTSJ3, MORC3, MDM2, NDOR1, ENSG00000259522, PPP2R5A, HNRNPLL, PRPF31, AGAP3, PLEKHF2, COPB2-DT, ZBED11, ENSG00000277830, SRGAP3, HELLS, ENSG00000248925,
IPMK, ENSG00000272994, RUSF1, SSR1, ENSG00000164053, RABL6, SLC60A1, ZNF182, TPRA1, PWWP2A, PSRC1, ENSG00000272086, POM121C, MTDH, RMND5B, ENSG00000004866, SKP1, UBE4B, FOXN2, EIF3L, AHCYL1, ENSG00000239899, ENSG00000246560, IL6ST, CCDC117,
KDELR1, POT1, MEIS1, CPNE7, ENSG00000225880, ZDHHC4, DRAP1, ACD, PSMG3, IPO11, GUSBP1, NIPSNAP2, LCA5L, ARHGAP22, ENSG00000244619, POGK, LOC101929270, MRPS24, JRKL, CWF19L1, LSM11, DPH1, ZCCHC14, TACO1, SLC25A32,
DBR1, SRSF4, ENSG00000271040, USP36, VPS9D1, GNAI3, GPALPP1, LRRC61, AKNAD1, ENSG00000255872, ZC3HC1, ENSG00000232104, CISD1, XRCC2, SNHG28, MCFD2, AL034428.1, ENSG00000228288, PVT1, TMEM209, MIR3189, INTS7, AP3D1, TTC1, TAB3,
SNX18, ATP6V1A, ZNF213-AS1, TGOLN2, SOS1, TMEM179B, KDM3A, RNASEK-C17orf49, AL356488.2, ATF5, ENSG00000272282, GNB1L, AL033504.1, PPP1R3D, ACBD4, LOC101927608, YY1AP1, DAP3, NOXA1, CCND3, AC018926.2, BLOC1S6, TMEM250, FDX2, SMC4,
MRTO4, ENSG00000258665, CKS1B, PSMA1, RNF141, ENSG00000228274, SNORD101, DAG1, STAG1-DT, TBC1D31, DGCR2, PLEKHM3, DENND4B, ZBTB7B, SKIC2, INTS5, DCP1A, LEMD2, DENND2B, ENSG00000231770, AC103925.1, SPACA9, SLC7A7, ILF3-DT, KIF18B,
EXOSC1, FADS1, TMEM51, FAM20B, NCKIPSD, DNLZ, SPART, TAF9, TUBG1, ENSG00000271002, BAX, POP4, GDF5, MLH1, ENSG00000260093, ZNF34, UNC45A, ENSG00000231991, GPHN, LINC01089, RPL18, SLMAP, PPP1R2, SUPT5H, FAM76B,
CRKL, FBXO38, PSMD8, ZFP36L2, KDM3B, NCBP2, HSPA2-AS1, FOS, ENSG00000188223, SRSF2, ENSG00000272617, STX3, MKKS, DTL, PNPLA6, KDM4D, RPP14, ESRRA, IRAG1-AS1, QSOX2, ENSG00000261431, NDC1, SNRPA1, DROSHA, VAMP4,
EIF1, GLCE, H4C12, NARS1, BRK1, USP3-AS1, KAT6B, IQGAP1, RPL27A, TAX1BP3, PFKFB2, CHAF1A, SACK1D, DHPS, SPAG5, ENSG00000256377, ENSG00000258186, NOLC1, CCDC157, ZNF584, RPL4P6, SASS6, LINC02609, ZNF420, CDKN2B-AS1,
LOC124901405, SCARNA2, SPRYD3, PPP1R8, BCAT2, ENSG00000228432, A2M-AS1, ANP32A, RANBP1, EXOC7, APOLD1, RNU6-92P, PCSK7, CDK18, IQCH, EXOSC7, ZNF414, U2SURP, ENSG00000245904, MIR548AW, NGLY1, SOCS4, FMNL2, ZNF84-DT, SNAI1,
XRCC5, ABCA7, PRRT1, TMBIM4, GPATCH4, PSENEN, SEC23B, CFAP20, LARP1, CSK, LEPROT, ENSG00000254610, RBAK, FBXO22, ENSG00000186301, MED16, ANKRD37, ENSG00000229947, TMX3, EFCAB13, MYCL, RNU4-2, SLC13A3, MACO1, ENSG00000228350,
NSUN5, TADA3, CDKN2D, LOC105372480, DMTF1-AS1, CCNG1, AKAP8L, PRKAA1, USP3, ZNF248, THOC1, CDC20-DT, ATR, KAT8, AC137590.2, ZNF236, ENSG00000265257, SEC22C, PHKG2, ABCA10, TMEM69, LINC02026, RUMY1, TM2D3, RNU6-1276P,
SOX2-OT, RPL4, CCDC9B, ENSG00000158169, CLTC, BDP1, AATBC, ENSG00000273596, ARL6IP1, PLK2, CHTOP, ADRM1, ENSG00000257718, GNB5, ERI1, NOSIP, ARFIP2, CDC25C, RSRC1, ZSCAN29, Z99572.1, EIF3F, ATP1B3, USP30, LBX2,
GINS3, TNRC6A, TNFRSF10B, NBR1, ENSG00000215447, ENSG00000105793, PYM1, AUH, KLC2, TMEM219, C7orf25, AGO1, SCN3B, TRIP4, ITGB3BP, ENSG00000267740, AC002470.1, ENSG00000256632, LYPLA1, METTL5, ZNF180, NDUFS2, IPO4, USP34, LINC01169,
SLC38A9, KRR1, BSDC1, EP400P1, RHOC, RNVU1-28, ENSG00000224786, ANO10, ZNF142, ENSG00000159216, KIF1B, TIMP1, ADAT1, MIF4GD-DT, MIR6790, MPLKIP, GTPBP2, BUD31, LINC03050, AC103724.3, CTBS, SLC25A51, CASKIN2, EPHB3, EEFSEC,
COA4, ZNF280B, LOC100289230, TRIM47, ELAVL1, BCRP8, BANF1, SNAP23, ISLR2, PSMG3-AS1, SLX4, GEMIN7, ZSCAN16-AS1, DNAJB1, TGIF1, ENSG00000148362, CHKB, H3P41, YJU2, NAA40, MAGEA12, RALB, WDR4, TASOR2, DNAJB6,
TOR2A, CHP1, ENSG00000264070, RAB30, PPFIA3, RAD50, AC100793.2, ZBTB38, MAT2A, PRKCE, PRKACA, FITM2, PARL, UNC13A, CSAG1, AGBL5, STK32C, KLHDC4, AC015802.4, CPNE8, CCDC59, CCDC43, TLE2, RPL37A, RAB3D,
AC243585.2, ATAD3B, UBB, LACTB2, ZFAND1, TRIM59, FIP1L1, KLHL18, RAD51, NDUFB7, DEPTOR, ENSG00000260081, TMA16, MICU2, BSCL2, SETD1A, ESCO1, AC093904.1, DDX51, MARCHF5, DRC9, MCM3AP, FGF14-IT1, PNRC2, NSMCE1,
CROCCP2, NUP107, RPLP0, RPS6, C11orf24, KBTBD6, ABCB10, MIGA1, BCS1L, IKBIP, SPDL1, CDC42SE1, TROAP, PIAS3, BUD13, MAD2L2, RAPGEF6, STAG3L3, TM9SF4, HEMK2, TUBA1B, FER, KIAA0319L, SEC14L1, N4BP1,
MTF2, NEURL2, PRKCI, ZNF446, LRRC37A3, ZNF37BP, LRRC47, PHRF1, MEAF6, HMGA1, AHCTF1, WARS1, CFAP276, RGS5, NUP155, KIN, ENSG00000255139, FAM161B, SLC27A1, SLC2A1, ARHGEF17, NFATC3, C8G, BPTF, NIP7,
MYO9B, COG4, DHRS1, TENT4A, UHRF2, GCLC, CACNB3, POLE4, TRIM25, ENSG00000228201, FUBP1, PSMD3, PPM1G, H1-2, CDCA7L, PAIP1, ZNF786, XPR1, SSNA1, SP1, SLC2A9, MIR4515, PTP4A1, ZNF143-AS1, PIAS1,
YIPF6, ACTL6A, GFI1B, SF3A1, TOR1B, DKKL1, HSPA5, ATP5PB, CWC25, AGFG1, CAAP1, MATN1-AS1, MAP2K1, TEFM, ZNF713, MIR4522, CEBPA-DT, LBHD1, HSPA5-DT, VPS33B-DT, ABCF1, NARS2, FAM114A2, LYRM2, CCDC186,
RACGAP1, PIGZ, LASP1, UNC13D, GRB2, AL449423.1, ABCA3, SRGAP2, ELOVL5, PRMT2IP, DNASE1, IRAK4, CDK11B, TRMT13, PTPN12, RFC2, NCAPG, YOD1, BCL2L2, DYNC2LI1, COX11, ATF3, HNRNPK, CARS2, CXCL12,
GTSE1-DT, RNVU1-6, BRPF3, HAUS8, CDK2AP2, ATP6V0D1-DT, GLUD1P3, DMKN, HEXIM1, MBD3L1, TUT1, PISD, SLC14A2, KRTCAP2, STRADB, EARS2, AVPI1, SELENOT, TSKU-AS1, NFE2L2, FLJ46284, CCDC82, NTAN1, API5, PEX11G,
ZNF41, RLIM, ERH, KDM5B, TANGO6, KDM2A, AC142472.1, MCCC2, NAP1L4, ATP5MC1, VAPB, HMGB3P22, HIRA, PPIB, COQ10A, BDNF-AS, GOLM2, PLPBP, DENR, CAST, MIR7-3HG, ZFX-AS1, ENSG00000226200, DNAJB11, ENSG00000240050,
UTP25, BHLHE40, ARID2, AASDH, STMN3, MIR4710, KMT2E, PHAF1, HADHA, JUND, TRAK2, NOXO1, AURKA, AL353708.1, DSTYK, SEC61A1, GNB1-DT, PGBD4, GSTCD, PLXDC1, SFMBT1, CORO1C, NAA35, IFT140, ENSG00000278144,
ACAP3, BRCA1, SNHG7, EXD1, HBS1L, ARHGAP33, GGNBP2, CRELD1, OFD1, APOO, PRH1, TRMT10A, DGAT1, RPL26L1-AS1, CRBN, ABCA17P, GEMIN5, BMI1, LIN7C, AL442128.2, AC005332.1, ERGIC2, MOCS2, XTBD1, PDE6D,
TEPSIN, DPH7, TRNT1, OAZ3, MIR4727, ZNF514, RNU5B-1, PARK7, TBC1D19, UBE4A, RHOF, USF1, PTGES3L-AARSD1, AC134772.1, ENSG00000267110, SYMPK, GNAT1, NUSAP1, NPTN, HMGN4, DYNLT3, SKIL, METTL13, JOSD2, ENSG00000259164,
CHCHD1, SNHG3, MIR4482, CCT4, RNPS1, VPS37B, DSE, ENSG00000272663, SWAP70, LRRC40, GADD45A, BCDIN3D, DNAAF1, TMEM62, KIAA1143, GDF15, PIERCE2, RCHY1, SLC39A13, TMEM121, DUT, PRPF6, ENSG00000272822, RFC5, NMT1,
ENSG00000267475, ITSN2, LRCH4, SLC35E2B, SLC9A8, TMEM132A, ELK4, SKP2, ENSG00000272259, MAGIX, CWC22, LRRC57, DMAC2, PCLAF, PRKAB2, HSP90AA1, RNF166, ZFP30, HIBADH, AKAP17A, THUMPD1, MRPL44, THAP2, RECQL4, CENPQ,
DNAJC7, ENSG00000280331, RAB30-DT, ZNF592, RNA5SP283, SH3BGR, LOC100507250, AL731577.2, NOTUM, ALS2, TMEM18, CDK5RAP2, PLK3, AC008738.1, AC093249.2, ZNF554, CDK12, CCDC150, MRPL36, ZNF341-AS1, AC007250.1, AC011445.2, LINC02236, C17orf75, FAM222A,
CLIC3, DDX19A-DT, AL590714.1, NR1H2, ELF2, CXXC1, MRPL34, COX20, TSTD2, HDGF, RPL37A-DT, ZNF570, ATP8B1-AS1, TM4SF19, ARRDC3-AS1, PARPBP, RBM10, ENSG00000250247, SAR1B, DEMA1, ENSG00000181222, SLK, ENSG00000261575, MRPS14, LRP2BP,
CCND1, FRG1HP, CCNL2, KBTBD6-DT, EFTUD2, HOOK2, MIR7-3, RUSF1-DT, ENSG00000275645, KDM4A, AL139035.1, UTP11, ESCO2, ZNF747, TMEM138, TMEM205, PRMT3, SGK3, HERPUD2-AS1, PTBP1, ENSG00000254363, RAD17, ENSG00000282836, MARK4, PDF,
CCNA2, PCED1A, GALK1, RHBDD2, Vault-3, MIR3185, SRRT, MRM1, ENSG00000142539, VPS51, LOC124903031, GNE, PPP6R1, RRP1, HUWE1, ELP4, SCARB1, NPAT, UROD, AC008734.2, RPS8, ZNF408, TMEM52, SDCCAG8, METTL25,
AC087521.3, MAP7-AS1, ATP5MK, SLC25A3, ZNF821, SLC68A1, RUNDC1, ZBTB21, NDUFAF3, ST7-OT4, PIGN, DMGDH, GAPVD1, VARS2, SLC9A1, KIF15, PAK4, LINC01287, MYO9A, TFCP2, LINC00383, TEX261, TIMM44, LOC101929566, MRPL17,
TIA1, AC211476.2, ENSG00000269476, AC079305.1, CTNNBL1, EMC3, OMA1, PTCD1, TCEA1, MAGOHB, NCK1-DT, ANKRD17, SF3B2, EPM2AIP1, WIZ, RPSAP31, ENSG00000241146, MVK, PUS7L, ETFA, MPV17, AL133372.2, PCCB, POLG, ZC3H3,
TAB2, SLC35B1, MIR6815, USP21, NGDN, MYBL1, KHDC4, ENSG00000228801, WDR74, POLR2D, FRS3, RFX2, ENSG00000225969, TTLL13, RPS7, ENSG00000227492, ZFAT, TNRC6C-AS1, TEX2, ENSG00000272888, HNRNPA1, LIFR, FANCL, ATP6AP2, RBM4B,
H3C12, ADAMTS7P4, MLST8, ENSG00000271443, CCNC, LTO1, RPA2, MAP4K4, RAB18, NUBP2, THBS4-AS1, ILF3, CFAP54, MIR4734, ENSG00000203709, FANCD2, SLC16A3, PIGH, JMJD6, SENP8, DDX19A, SLC25A16, ENTPD2, TUBGCP4, SRPRA,
DNTTIP2, TMEM192, SNX8, REEP6, COX16, C6orf62, AC242426.3, DENND6A, CRIP1, TSPYL6, CERS5, DDX5, CFAP119, STK17A, SRP9, ZNF84, PRKAB1, SELENOH, LOC100996660, AARS2, DGKA, SNX17, GNL3, HELQ, STX16,
ENSG00000254483, SLC25A11, SAMD11, TMEM161B, ZBTB11, CAPRIN2, AP001178.1, SPDYC, STK38L, ENSG00000279708, RN7SL1, CCT8, ENSG00000263620, SRSF3, ENSG00000254732, NOC4L, MCTS2, SNAP47, RPL23AP79, UNG, PCF11, R3HCC1, GALNS, TMEM167B, C1orf53,
MAFK, DDX60L, ENSG00000227540, MRPL58, EIF3B, STEEP1, TUBGCP5, LOC127814295, RPS27, ENSG00000271853, NDUFA3, CACTIN-AS1, TCTN2, DCAF5, FBXL19-AS1, NDUFA5, TSR2, RSBN1, KAT7, USP14, CCDC159, RABGEF1, TSC22D4, KCTD21-AS1, ADAP2,
RNVU1-15, ADPRHL1, AC100835.1, TRIM36, TCF4, TFR2, RCE1, MTMR12, C11orf86, RPL13, SGPL1, SLC25A21-AS1, SLC12A2-DT, DPY19L3-DT, IGLV1-47, ENSG00000167774, KLHL12, ZBED5-AS1, XXYLT1, COMMD1, FAM187A, MARCHF6-DT, PDE4A, SNHG32, COG1,
OSBP, NDUFA13, ZNF850-DT, PSMD11, TENT5A, ENSG00000279865, RPL38, ANAPC2, AC090527.3, CAMSAP2, TBCD, ENSG00000258790, VARS1, ATF2, RPS11, MOB4, MIGA2, ENSG00000228624, GARRE1, MMS22L, EIF2D, ATG101, METTL4, XKR9, CALM1,
ENSG00000282199, NEAT1, THAP6, ENSG00000255234, SCAPER, NDUFA6-DT, CSDE1, COA6, AL355482.1, GNA15-DT, RASIP1, MXI1, ENSG00000279140, USP34-DT, AC000035.1, NSMCE4A, EHD2, SNORD54, MTRFR, DUSP3, ELOA, RXRB, EP300, LRRC41, CDC123,
PLCXD1, CTSC, ALG8, B3GALNT2, FAM3C, SGTA, ENSG00000228327, FARSA, ZNF3, NCKAP1, SMCO4, NUFIP2, KIAA0232, ZMYM3, ANLN, SLC25A10, RETREG3, DOCK6, BX284668.6, ACYP2, HAUS5, HDAC11, RAB37, TCEA2, HNRNPA0,
SAMD4B, SPIRE2, CSTPP1, G3BP1, ATP5F1C, ENSG00000256206, ST13, TNPO1, ACTB, REL, ALG10, CHAMP1, CALM3, NDUFA10, LINC02453, CFAP99, ENSG00000279691, ARRDC1, VPS28, FAM234A, LONP2, AC080013.5, LYRM9, NSA2, ENSG00000238058,
RBM33, HSD11B1L, GLG1, ENSG00000272679, STAG1, CYP20A1, AKAP11, ACTG1, ANKRD54, SEC11A, CDK9, ENSG00000273674, CDON, CCDC124, AGA, RNVU1-4, ZNF425, CSMD3, OAZ1, ACTR3C, ENSG00000215067, POLM, ZNF770, PSMD5, SLC17A5,
AZI2, SIRT5, INTS3, PTOV1, VPS8, ZSCAN9, H2BC21, ORC1, NEK11, C1D, PTK7, HNRNPR, CLK1, RRP12, PPP6C, SPPL2B, RAB1B, ABHD18, VPS13A, COX5A, NUP188, C17orf113, PARN, NUDT21, CETN3,
TAX1BP1, MID1IP1, ZNF205, CENPK, CDK5RAP3, CCDC88C, PIGC, THBS3-AS1, ENSG00000273269, CRABP2, ENSG00000250362, AC010327.5, WDR54, EIF4H, SLC25A4, AC026785.3, METTL15, DLX4, VCPIP1, AL133551.1, AC233992.3, TNKS2-DT, PDE7A, SPOP, COBLL1,
SNX12, BCAS4, H4C3, DHDDS, VSIG10L, NPLOC4, DMAP1, PDZD9, LMNB1, MYOM3, ANGPTL6, RCOR3, MIR3190, CEP126, SLC2A8, BZW2, MRPL19, XRN1, CUL2, DYNLRB1, HSD3B7, ZNF862, MRFAP1L1, DYNC2I1, QRICH1,
ENSG00000271991, LUC7L2, ZNF708, IL6ST-DT, RPS14, ENTREP3, JPX, CCNT2, RBM14-RBM4, ZNF385A, NUP93-DT, MAGEF1, SYNCRIP, RUSC1-AS1, CDT1, TP53BP1, ATP5MF, PBRM1, ZNF571, ZXDB, RAG1, SNAPC1, ZNF417, NOL9, MRPL40,
MMUT, COG2, NANS, ENSG00000258539, DCAF16, CBX8, LSG1, ENSG00000212127, MED27, ENSG00000272894, RBM28, OLFM1, CCDC88A, DNAJC14, SLC25A13, UBAC1, SGCE, SPTAN1, CNOT2, IDH3A, MAGOH-DT, ENSG00000245694, FSD1L, MAF1, AP1M1,
RBM39, OBSCN-AS1, BANP, PRAME, MRPL9, CPSF2, VCF2, TNFAIP8, C1QL4, SRD5A3, FRA10AC1, DHX30, FHL2, MTPAP, LINC01569, RNF2, ZNF76, ECE2, PLEKHJ1, PHF20L1, TMOD3, ZC3H7B, ATP2B1-AS1, DHRS13, TDP2,
OSBPL11, PIGBOS1, GABARAPL1, WDR75, VDAC3, FASTKD4, ABHD11, CEP250, H4C16, SACM1L, KPTN, KANTR, SPRYD7, AL360012.1, CCDC107, RNF220, WDR36, DOLK, ENSG00000252211, KATNB1, CTTNBP2NL, ECH1, ANXA11, SCAF11, ZNF169,
ZNF496, MIR4665, JSRP1, ZNF839, VPS36, SLC66A1, AC083843.2, NDUFB1, PHF19, TBL2, LOC101928053, SH3BP5, BET1, HDAC4, XPO5, SMARCC1, NR2C1, LINC01694, PRDX2, AKAP1, ENSG00000279259, YIF1A, PTK6, ENSG00000272192, FAM86B3P,
EPC1-AS1, ATL2, CREG1, UBR3, MED23, ZKSCAN5, HSPA9, ATP5F1D, AC008443.4, MPHOSPH9, ENSG00000272195, CSAG4, MTG2, SEC22B, CACTIN, MGAT5B, MRPL49, SLC19A1, TSC1, AKR1B1, PRORP, GARS1, F3, DUX4L17, TUSC3,
SMARCA4, GRWD1, NFX1, CNBP, DTWD2, ZNF594, ANKRD13A, UFC1, UTP14A, WDPCP, VPS37A, DTWD1, NCOA5, TTC5, CETN3-AS1, CENPU, KLHL42, ENSG00000277602, OPA1, PPARD, RNF139, AKAP9, AC012313.7, KCP, ATP6V0CP3,
EXOSC3, ENSG00000232065, AP3M2, RNASEK, PEX14, UBAP1, ZNF501, TCERG1, SNAPC4, LOC124902453, ENSG00000280778, LMLN, CDK2AP1, BRD3OS, FAM186A, BRME1, MED18, NUDT8, CYRIB, NBN, STX4, SH3GL1, DNAJB4, RPS29, DST,
TRA2A, KLC4, SERP1, ORC5, ENSG00000261459, AC015795.1, NDUFA12, SUGT1P4-STRA6LP-CCDC180, PTRH1, CPNE1, SIK3, ENSG00000261147, ENSG00000267986, ANKRD46, TBC1D16, ZNF696, NUTM1, REXO5, AP004609.3, PREB, RAB11A, ENSG00000266959, GHITM, TAS1R1, PMVK
